microRNA set: Rho-dependent protein serine/threonine kinase activity
Species: Homo sapiens
Database: miEAA, miRPathDB GO Molecular function mature

microRNAs (2):
- hsa-miR-135a-5p
- hsa-miR-144-5p
